GO term: reactive oxygen species biosynthetic process
Species: Mus musculus
Database: Gene Ontology annotations
Description: The chemical reactions and pathways resulting in the formation of reactive oxygen species, any molecules or ions formed by the incomplete one-electron reduction of oxygen.
Identifier: GO:1903409
Synonyms: reactive oxygen species anabolism; reactive oxygen species biosynthesis; reactive oxygen species formation; reactive oxygen species synthesis
Parent terms: is a biosynthetic process; is a reactive oxygen species metabolic process
Child terms with annotated genes: hydrogen peroxide biosynthetic process (13)
Aspect: biological process
Evidence codes: IEA electronic annotation; IMP mutant phenotype; ISO sequence orthology; ISS sequence or structural similarity

Genes annotated directly (14):
- Cldn17 (claudin 17): acts upstream of or within, IMP PMID:35681477
- Blvra (biliverdin reductase A): acts upstream of or within, IMP PMID:25239864
- Abcg2 (ATP binding cassette subfamily G member 2 (Junior blood group)): acts upstream of or within, IMP (occurs in epithelial cell) PMID:20538997
- Cysltr1 (cysteinyl leukotriene receptor 1): acts upstream of or within, IMP (part of response to angiotensin; occurs in vascular associated smooth muscle cell) PMID:18506003
- Ahr (aryl-hydrocarbon receptor): involved in, ISO
- Blvrb (biliverdin reductase B): acts upstream of or within, IMP (occurs in platelet) PMID:33359909
- Letmd1 (LETM1 domain containing 1): acts upstream of or within, IMP (occurs in mitochondrion) PMID:31980577
- Inava (innate immunity activator): involved in, ISS; IEA; ISO
- Gbf1 (golgi-specific brefeldin A-resistance factor 1): involved in, ISO
- Lipa (lipase A, lysosomal acid type): acts upstream of or within, IMP PMID:24287405
- Abcc9 (ATP-binding cassette, sub-family C member 9): acts upstream of or within, IMP PMID:20935152
- Abcc1 (ATP-binding cassette, sub-family C member 1): acts upstream of or within, IMP (part of response to angiotensin; occurs in vascular associated smooth muscle cell) PMID:18506003
- Dmd (dystrophin, muscular dystrophy): acts upstream of or within, IMP PMID:20716577
- Ncf1 (neutrophil cytosolic factor 1): involved in, ISO; IEA

Further genes annotated to more specific terms (11):
Cyp1a1, Cyba, Sod2, Duox2, Cyp1a2, Sod1, Cybb, Acox1, Duoxa2, Duox1, Duoxa1
